# protein localization to phagocytic vesicle

Organism: Bos taurus
Source: Gene Ontology annotations
Aspect: biological process
Evidence codes: IEA electronic annotation

A process in which a protein is transported to, or maintained in, a location within a phagocytic vesicle.

Genes annotated directly (1):
- TAX1BP1 (Tax1 binding protein 1): involved in, IEA

Identifier: GO:1905161
Synonyms: protein localisation in phagocytic vesicle; protein localisation to phagocytic vesicle; protein localisation to phagosome; protein localization in phagocytic vesicle; protein recruitment to phagosome
Parent terms: is a protein localization to organelle
